Difficulty stopping worrying during worst period of anxiety 20541
Homo sapiens, Enrichr library UK Biobank GWAS v1

Set type: genes mapped to variants associated with a trait
Resource: https://www.ukbiobank.ac.uk/tag/gwas/

Genes (41):
- AASS (aminoadipate-semialdehyde synthase)
- ADGB (androglobin)
- AGTR1 (angiotensin II receptor type 1)
- ARHGAP1 (Rho GTPase activating protein 1)
- ATP10D (ATPase phospholipid transporting 10D (putative))
- BEND2 (BEN domain containing 2)
- BNIP3L (BCL2 interacting protein 3 like)
- CAST (calpastatin)
- CRPPA (CDP-L-ribitol pyrophosphorylase A)
- DNAH5 (dynein axonemal heavy chain 5)
- FAM133A (family with sequence similarity 133 member A)
- FSCB (fibrous sheath CABYR binding protein)
- GLRA2 (glycine receptor alpha 2)
- GNAQ (G protein subunit alpha q)
- HDX (highly divergent homeobox)
- IPO11 (importin 11)
- LRRC4C (leucine rich repeat containing 4C)
- MAPKAPK5 (MAPK activated protein kinase 5)
- MAT2B (methionine adenosyltransferase 2 non-catalytic beta subunit)
- MCPH1 (microcephalin 1)
- MTCH2 (mitochondrial carrier 2)
- MTMR7 (myotubularin related protein 7)
- MTRR (5-methyltetrahydrofolate-homocysteine methyltransferase reductase)
- MTUS2 (microtubule associated scaffold protein 2)
- NSDHL (NAD(P) dependent 3-beta-hydroxysteroid dehydrogenase NSDHL)
- PCDH18 (protocadherin 18)
- PCDH19 (protocadherin 19)
- PKN2 (protein kinase N2)
- PPARG (peroxisome proliferator activated receptor gamma)
- PRDM2 (PR/SET domain 2)
- RIPOR2 (RHO family interacting cell polarization regulator 2)
- RNF17 (ring finger protein 17)
- SESN3 (sestrin 3)
- SH3BGRL (SH3 domain binding glutamate rich protein like)
- SLC35C1 (solute carrier family 35 member C1)
- SLITRK1 (SLIT and NTRK like family member 1)
- SMYD3 (SET and MYND domain containing 3)
- TBC1D5 (TBC1 domain family member 5)
- TMEM132D (transmembrane protein 132D)
- YAE1 (YAE1 maturation factor of ABCE1)
- ZNF292 (zinc finger protein 292)
